PRICKLE3 (Homo sapiens): relations recorded in curated interaction databases

PRICKLE3 interacts with ABL1 (IntAct) [PMID 17474147]; AFDN (IntAct/BioGRID) [PMID 28514442]; APEX1 (BioGRID) [PMID 28986522]; ARMC8 (IntAct/BioGRID) [PMID 28514442, 33961781]; BLM (IntAct) [PMID 26496610]; BTRC (IntAct/BioGRID) [PMID 28514442, 33961781]; CAMKV (IntAct/BioGRID) [PMID 28514442, 33961781]; CHD9 (IntAct/BioGRID) [PMID 26496610]; CRK (IntAct) [PMID 17474147]; CUL3 (BioGRID) [PMID 35563538]; DNAJC11 (IntAct/BioGRID) [PMID 26496610]; EGLN3 (BioGRID) [PMID 26972000]; EPB41L1 (IntAct/BioGRID) [PMID 28514442, 33961781]; EPB41L3 (IntAct/BioGRID) [PMID 28514442, 33961781]; EPB41L5 (IntAct/BioGRID) [PMID 28514442, 33961781]; FARP2 (IntAct/BioGRID) [PMID 28514442, 33961781]; FBXW11 (IntAct/BioGRID) [PMID 28514442, 33961781]; FHIP1B (IntAct) [PMID 34882091]; FHIP2A (IntAct) [PMID 34882091]; FYN (IntAct) [PMID 17474147]; GBE1 (IntAct/BioGRID) [PMID 26496610]; GID4 (IntAct/BioGRID) [PMID 28514442, 33961781]; GID8 (IntAct/BioGRID) [PMID 28514442, 33961781]; GRB2 (IntAct) [PMID 17474147]; HIC2 (IntAct/BioGRID) [PMID 28514442, 33961781].
PRICKLE3 interacts with HSP90AA4P (IntAct) [PMID 28514442]; INAVA (BioGRID) [PMID 33961781]; KCNE3 (BioGRID) [PMID 33961781]; MAEA (IntAct/BioGRID) [PMID 28514442, 33961781]; MCTP2 (BioGRID) [PMID 33961781]; METTL18 (IntAct/BioGRID) [PMID 28514442, 33961781]; NCK1 (IntAct) [PMID 17474147]; NME7 (IntAct/BioGRID) [PMID 28514442, 33961781]; OSBPL3 (IntAct/BioGRID) [PMID 28514442, 33961781]; PDLIM7 (IntAct/BioGRID) [PMID 28514442, 33961781]; PHKA1 (BioGRID) [PMID 28514442, 33961781]; PIP4K2A (IntAct/BioGRID) [PMID 28514442, 33961781]; PIP4K2B (IntAct/BioGRID) [PMID 28514442, 33961781]; PIP4K2C (IntAct/BioGRID) [PMID 28514442, 33961781]; PLCD3 (IntAct/BioGRID) [PMID 28514442, 33961781]; PPP1R7 (IntAct/BioGRID) [PMID 28514442, 33961781]; PRDM10 (IntAct/BioGRID) [PMID 28514442, 33961781]; PRPF4 (IntAct/BioGRID) [PMID 26496610]; RANBP10 (IntAct/BioGRID) [PMID 28514442, 33961781]; RANBP9 (BioGRID) [PMID 33961781]; RASSF10 (IntAct/BioGRID) [PMID 24366813]; RASSF9 (IntAct/BioGRID) [PMID 24366813]; RMND5A (IntAct/BioGRID) [PMID 28514442, 33961781]; RNF138 (IntAct/BioGRID) [PMID 28514442]; RNF170 (IntAct/BioGRID) [PMID 26496610].
PRICKLE3 interacts with RNF4 (BioGRID) [PMID 29180619]; SIAH2 (IntAct/BioGRID) [PMID 28514442, 33961781]; SLIT2 (IntAct/BioGRID) [PMID 28514442]; SPMAP2 (BioGRID) [PMID 33961781]; SRC (IntAct) [PMID 17474147]; SULT2B1 (IntAct/BioGRID) [PMID 25416956]; TBC1D9 (IntAct/BioGRID) [PMID 26496610]; TOP1 (IntAct/BioGRID) [PMID 28514442]; TRIM25 (BioGRID) [PMID 29117863]; TRIM29 (IntAct/BioGRID) [PMID 20211142]; TSR3 (IntAct/BioGRID) [PMID 28514442, 33961781]; TUBG1 (IntAct/BioGRID) [PMID 26496610, 33961781]; TUBGCP2 (BioGRID) [PMID 33961781]; TUBGCP3 (BioGRID) [PMID 23443559, 33961781]; TUBGCP4 (IntAct/BioGRID) [PMID 28514442, 33961781]; TUBGCP5 (BioGRID) [PMID 33961781]; TUBGCP6 (IntAct/BioGRID) [PMID 28514442, 33961781]; TWF1 (IntAct/BioGRID) [PMID 26496610]; UBL4A (IntAct/BioGRID) [PMID 26496610]; VANGL1 (IntAct/BioGRID) [PMID 28514442, 33961781]; WDR26 (IntAct/BioGRID) [PMID 28514442, 33961781]; XPO1 (BioGRID) [PMID 26673895]; YWHAB (IntAct/BioGRID) [PMID 28514442, 33961781]; YWHAE (IntAct/BioGRID) [PMID 26496610, 28514442, 33961781]; YWHAG (IntAct/BioGRID) [PMID 28514442, 33961781].
PRICKLE3 interacts with YWHAH (IntAct/BioGRID) [PMID 28514442, 33961781]; YWHAZ (IntAct/BioGRID) [PMID 28514442, 33961781]; ZBTB10 (IntAct/BioGRID) [PMID 28514442, 33961781]; ZBTB21 (IntAct/BioGRID) [PMID 28514442, 33961781]; ZNF460 (IntAct/BioGRID) [PMID 28514442]; ZNF852 (IntAct/BioGRID) [PMID 28514442].